Organism: Homo sapiens
Source: miEAA, NPInter mature

microRNAs (36):
hsa-miR-181b-5p, hsa-miR-216a-3p, hsa-miR-4290, hsa-miR-613, hsa-miR-371a-3p, hsa-miR-129-2-3p, hsa-miR-138-2-3p, hsa-miR-149-3p, hsa-miR-548o-3p, hsa-miR-373-3p, hsa-miR-514b-3p, hsa-miR-873-5p, hsa-miR-218-1-3p, hsa-miR-27b-3p, hsa-miR-570-3p, hsa-miR-616-3p, hsa-miR-2355-5p, hsa-miR-135b-5p, hsa-miR-888-3p, hsa-miR-3064-3p, hsa-miR-1323, hsa-miR-181c-3p, hsa-miR-1296-5p, hsa-miR-1-3p, hsa-miR-106b-3p,
hsa-miR-449a, hsa-miR-449b-3p, hsa-miR-579-3p, hsa-miR-182-3p, hsa-miR-3127-5p, hsa-miR-331-3p, hsa-miR-206, hsa-miR-493-5p, hsa-miR-129-1-3p, hsa-miR-513c-5p, hsa-miR-664a-3p

microRNA set: TKT
